# bronchus mucosa

Organism: Mus musculus
Source: Alliance of Genome Resources curated wild-type expression
Aspect: anatomical structure

Genes expressed here (3):
- Calca (calcitonin/calcitonin-related polypeptide, alpha): (TS26, immunohistochemistry) PMID:16142452
- Tac1 (tachykinin 1): (TS26, immunohistochemistry) PMID:16142452
- Trpv1 (transient receptor potential cation channel, subfamily V, member 1): (TS26, immunohistochemistry) PMID:16142452

Identifier: EMAPA:38319
Parent terms: is a respiratory system mucosa; part of bronchus
